Organism: Mus musculus
Source: miEAA, NPInter mature

microRNAs (1):
mmu-miR-6240

microRNA set: 1700028E10Rik
